Organism: Homo sapiens
Source: miEAA, miRTarBase mature

microRNAs (27):
- hsa-miR-760
- hsa-miR-877-3p
- hsa-miR-6851-5p
- hsa-miR-3690
- hsa-miR-3934-5p
- hsa-miR-4254
- hsa-miR-149-5p
- hsa-miR-202-3p
- hsa-miR-8057
- hsa-miR-3916
- hsa-miR-92a-3p
- hsa-miR-3689d
- hsa-miR-3125
- hsa-miR-4742-3p
- hsa-miR-936
- hsa-miR-877-5p
- hsa-miR-6859-5p
- hsa-miR-8065
- hsa-miR-24-3p
- hsa-miR-1343-3p
- hsa-miR-6783-3p
- hsa-miR-6822-3p
- hsa-miR-6077
- hsa-miR-4326
- hsa-miR-4753-5p
- hsa-miR-3614-3p
- hsa-miR-4726-3p

microRNA set: KHNYN
